DEFEROXAMINE
Homo sapiens, Probes & Drugs

Targets (11):
- KDM4A (lysine demethylase 4A): biochemical pActivity 5.48
- HIF1A (hypoxia inducible factor 1 subunit alpha): cellular pActivity 4.75
- FFP: biochemical pActivity 4.42
- TET2 (tet methylcytosine dioxygenase 2): biochemical pActivity 4.34
- DOHH (deoxyhypusine hydroxylase): biochemical pActivity 5.3
- APP (amyloid beta precursor protein): degrader
- LMNA (lamin A/C): biochemical pActivity 4.8
- FBXO3 (F-box protein 3): biochemical pActivity 6.35
- KDM4E (lysine demethylase 4E): biochemical pActivity 5.2
- GAA (alpha glucosidase): biochemical pActivity 5.0
- CAWG_05553: cellular pActivity 6.14
